Gene set: regulation of peptide secretion (GO:0002791)
Species: Caenorhabditis elegans
Database: WormEnrichr library GO Biological Process GeneRIF
Set type: genes linked to the term through PubMed papers that mention both

Genes (9):
capg-1, dpl-1, gsk-3, ins-11, ksr-1, lin-45, rict-1, scc-3, wapl-1
